Rotigotine
Homo sapiens, Harmonizome dataset DrugBank Drug Targets

Link: http://www.drugbank.ca/drugs/DB05271
Set type: drug
Association: protein-drug associations by manual literature curation
Measurement: association by literature curation

Genes (7):
ADRA2B, DRD2, DRD1, HTR1A, DRD4, DRD5, DRD3
